# positive regulation of behavior

Organism: Gallus gallus
Source: Gene Ontology annotations
Aspect: biological process
Evidence codes: IEA electronic annotation

Any process that activates or increases the frequency, rate or extent of behavior, the internally coordinated responses (actions or inactions) of whole living organisms (individuals or groups) to internal or external stimuli.

Genes annotated directly (1):
- STRA6 (stimulated by retinoic acid 6): involved in, IEA

Further genes annotated to more specific terms (7):
- AGRP (agouti related neuropeptide)
- CFAP20 (cilia and flagella associated protein 20)
- DRD2 (dopamine receptor D2)
- GHRL (ghrelin/obestatin prepropeptide)
- GRP (gastrin releasing peptide)
- NR4A3 (nuclear receptor subfamily 4 group A member 3)
- VPS35 (VPS35 retromer complex component)

Identifier: GO:0048520
Synonyms: up regulation of behavior; up-regulation of behavior; upregulation of behavior
Parent terms: is a regulation of behavior; is a positive regulation of multicellular organismal process
Regulates: positively regulates behavior
Child terms with annotated genes: positive regulation of circadian sleep/wake cycle, sleep (1); positive regulation of locomotion involved in locomotory behavior (1); positive regulation of feeding behavior (3); positive regulation of behavioral fear response (2)
